Gene list: TIMM17B
Species: Homo sapiens
Database: Harmonizome dataset Pathway Commons Protein-Protein Interactions
Description: translocase of inner mitochondrial membrane 17 homolog B (yeast). This gene encodes a multipass transmembrane protein that forms an integral component of the mitochondrial translocase TIM23 complex. This complex facilitates the transport of mitochondrial proteins from the cytosol across the mitochondrial inner membrane and into the mitochondrion. There is a pseudogene for this gene on chromosome 12. Alternative splicing results in multiple transcript variants. [provided by RefSeq, Aug 2013] (NCBI Entrez Gene Database, 10245)
Link: http://www.ncbi.nlm.nih.gov/gene/10245
Set type: interacting protein
Association: protein-protein associations from low-throughput or high-throughput protein-protein interaction data
Measurement: association by data aggregation

Genes (60):
- ANXA1 (annexin A1)
- APP (amyloid beta precursor protein)
- ATG3 (autophagy related 3)
- ATG4B (autophagy related 4B cysteine peptidase)
- CALM1 (calmodulin 1)
- CREB3 (cAMP responsive element binding protein 3)
- CUL1 (cullin 1)
- DDX20 (DEAD-box helicase 20)
- EME1 (essential meiotic structure-specific endonuclease 1)
- ERCC1 (ERCC excision repair 1, endonuclease non-catalytic subunit)
- ERCC4 (ERCC excision repair 4, endonuclease catalytic subunit)
- FAF2 (Fas associated factor family member 2)
- FKBP10 (FKBP prolyl isomerase 10)
- FXN (frataxin)
- GABARAP (GABA type A receptor-associated protein)
- GEMIN4 (gem nuclear organelle associated protein 4)
- GEMIN6 (gem nuclear organelle associated protein 6)
- HNF4A (hepatocyte nuclear factor 4 alpha)
- HSCB (HscB mitochondrial iron-sulfur cluster cochaperone)
- HSPD1 (heat shock protein family D (Hsp60) member 1)
- HUWE1 (HECT, UBA and WWE domain containing E3 ubiquitin protein ligase 1)
- KRT3 (keratin 3)
- KRT4 (keratin 4)
- KRT84 (keratin 84)
- MRPL32 (mitochondrial ribosomal protein L32)
- MUS81 (MUS81 structure-specific endonuclease subunit)
- MYH11 (myosin heavy chain 11)
- PAGR1 (PAXIP1 associated glutamate rich protein 1)
- PLK1 (polo like kinase 1)
- PMPCA (peptidase, mitochondrial processing subunit alpha)
- PMPCB (peptidase, mitochondrial processing subunit beta)
- PSMA1 (proteasome 20S subunit alpha 1)
- PSMA2 (proteasome 20S subunit alpha 2)
- PSMA3 (proteasome 20S subunit alpha 3)
- PSMA4 (proteasome 20S subunit alpha 4)
- PSMA5 (proteasome 20S subunit alpha 5)
- PSMA6 (proteasome 20S subunit alpha 6)
- PSMA7 (proteasome 20S subunit alpha 7)
- PSMB1 (proteasome 20S subunit beta 1)
- PSMB2 (proteasome 20S subunit beta 2)
- PSMB3 (proteasome 20S subunit beta 3)
- PSMB5 (proteasome 20S subunit beta 5)
- PSMD11 (proteasome 26S subunit, non-ATPase 11)
- PSMD6 (proteasome 26S subunit, non-ATPase 6)
- PSME3 (proteasome activator subunit 3)
- RAN (RAN, member RAS oncogene family)
- RMDN3 (regulator of microtubule dynamics 3)
- S100A8 (S100 calcium binding protein A8)
- SLC25A13 (solute carrier family 25 member 13)
- SLIRP (SRA stem-loop interacting RNA binding protein)
- SLX1B (structure-specific endonuclease subunit SLX1B)
- SLX4 (SLX4 structure-specific endonuclease subunit)
- SLX4IP (SLX4 interacting protein)
- SMN2 (survival of motor neuron 2, centromeric)
- SRSF5 (serine and arginine rich splicing factor 5)
- STRAP (serine/threonine kinase receptor associated protein)
- TIMM23 (translocase of inner mitochondrial membrane 23)
- TOMM20 (translocase of outer mitochondrial membrane 20)
- UBC (ubiquitin C)
- UQCRC2 (ubiquinol-cytochrome c reductase core protein 2)
